CDK4 (Homo sapiens): relations recorded in curated interaction databases

CDK4 interacts with ACTR3B (IntAct/BioGRID) [PMID 17353931]; AGAP2 (BioGRID) [PMID 30833542]; AK2 (IntAct/BioGRID) [PMID 24981860]; AKT1 (BioGRID) [PMID 28205554]; ANKRA2 (IntAct/BioGRID) [PMID 25752541]; ANKRD12 (IntAct/BioGRID) [PMID 22094256]; ANKRD52 (BioGRID) [PMID 35271311]; ANXA7 (IntAct/BioGRID) [PMID 21900206]; APLP1 (IntAct/BioGRID) [PMID 21900206]; APOBEC3B (IntAct) [PMID 31217276]; APP (BioGRID) [PMID 21832049]; ARAF (BioGRID) [PMID 28205554]; ARID4A (BioGRID) [PMID 21148318]; ARNT (BioGRID) [PMID 28205554]; ARRB2 (IntAct/BioGRID) [PMID 17620599]; ASPM (IntAct/BioGRID) [PMID 17353931, 26496610]; ATF2 (BIND) [PMID 15546613]; ATP5F1B (IntAct/BioGRID) [PMID 21900206]; ATXN3 (BioGRID) [PMID 29111377]; BAG6 (IntAct/BioGRID/HPRD) [PMID 16169070, 17353931]; BCL11A (IntAct/BioGRID) [PMID 22094256]; BCL6 (BIND) [PMID 15531890]; BECN1 (BioGRID) [PMID 28205554]; BIRC3 (BioGRID) [PMID 30948266]; BIRC5 (BioGRID/HPRD) [PMID 10713676].
CDK4 interacts with BMPR1B (BIND/HPRD) [PMID 15761153]; BRCA1 (BIND/BioGRID/HPRD) [PMID 9244350, 12509456, 17334399]; CAMK1 (BioGRID) [PMID 23707388]; CAPNS1 (IntAct/BioGRID/HPRD) [PMID 16169070]; CAPRIN1 (BioGRID) [PMID 33480968]; CCAR2 (BioGRID) [PMID 32152128]; CCNA2 (BioGRID) [PMID 9716181, 24302728, 35831314]; CCND1 (BIND/IntAct/DIP/BioGRID/HPRD) [PMID 7568034, 7739547, 8259215, 8662825, 8756624, 8867812 and 54 more]; CCND2 (BIND/IntAct/DIP/BioGRID/HPRD) [PMID 7739547, 9178893, 9325318, 10022865, 10477583, 11291051 and 15 more]; CCND3 (BIND/IntAct/DIP/BioGRID/HPRD) [PMID 9106657, 9508775, 9716181, 10342870, 10477583, 11360184 and 26 more]; CCNE1 (BioGRID) [PMID 9716181, 28205554]; CCNF (BioGRID) [PMID 36114006]; CD44 (BioGRID) [PMID 28205554]; CDC37 (IntAct/DIP/BioGRID/HPRD) [PMID 8666233, 8703009, 9150368, 11867521, 16156789, 17353931 and 11 more]; CDC45 (HPRD) [PMID 15232106]; CDC6 (IntAct/BioGRID) [PMID 22094256]; CDC7 (BIND/IntAct/BioGRID) [PMID 15232106]; CDH1 (BioGRID) [PMID 35525274]; CDK1 (BioGRID) [PMID 35831314]; CDK13 (IntAct/BioGRID) [PMID 23602568, 26496610]; CDK2 (BioGRID) [PMID 35831314]; CDK5 (HPRD) [PMID 11254741]; CDK5R1 (BioGRID) [PMID 22654103]; CDK6 (IntAct/BioGRID/HPRD) [PMID 9380698, 12006580, 23455922, 28205554, 33961781, 35831314]; CDK7 (IntAct/DIP) [PMID 16327805].
CDK4 interacts with CDKN1A (BIND/IntAct/DIP/BioGRID/HPRD) [PMID 8242751, 8622677, 8756624, 8999999, 9106657, 9464540 and 21 more]; CDKN1B (IntAct/DIP/BioGRID/HPRD) [PMID 8978686, 9106657, 9311993, 9464540, 9632134, 9658399 and 27 more]; CDKN1C (IntAct/BioGRID/HPRD) [PMID 9106657, 10713702, 33961781]; CDKN2A (BIND/IntAct/DIP/BioGRID/HPRD) [PMID 8259215, 8805225, 9228064, 9482104, 9529249, 10022865 and 27 more]; CDKN2B (IntAct/BioGRID/HPRD) [PMID 9111314, 10022865, 10688190, 16169070, 16189514, 19447967 and 13 more]; CDKN2C (BIND/IntAct/BioGRID/HPRD) [PMID 8001816, 9482104, 10022865, 11900540, 17353931, 21988832 and 14 more]; CDKN2D (IntAct/BioGRID/HPRD) [PMID 7739547, 7739548, 10022865, 16189514, 23602568, 23718855 and 10 more]; CDT1 (BioGRID) [PMID 15004027]; CEBPA (BioGRID/HPRD) [PMID 11684017, 11867521, 15107404]; CEP135 (IntAct/BioGRID) [PMID 26638075]; CFTR (IntAct) [PMID 36012204]; CIB1 (IntAct/BioGRID) [PMID 21988832]; CLEC16A (BioGRID) [PMID 36538041]; CLUAP1 (BioGRID) [PMID 29615496]; CNOT7 (BioGRID/HPRD) [PMID 10602502, 30217970]; CNTN2 (BioGRID) [PMID 12779347]; COPB2 (IntAct) [PMID 17353931]; COPS5 (IntAct/BioGRID) [PMID 21145461]; COPS6 (IntAct/BioGRID) [PMID 21145461]; CREBBP (BIND) [PMID 15616580]; CSTF3 (IntAct) [PMID 17353931]; CUL1 (IntAct/BioGRID) [PMID 21145461]; CUL3 (IntAct/BioGRID) [PMID 21145461, 35563538]; CUL4A (BioGRID) [PMID 30945288]; CUL4B (IntAct/BioGRID) [PMID 21145461].
CDK4 interacts with DAZAP2 (IntAct/BioGRID) [PMID 21900206]; DBNL (IntAct/BioGRID) [PMID 17353931]; DCAF6 (BioGRID) [PMID 33961781]; DDAH2 (IntAct/BioGRID) [PMID 21900206]; DHX9 (HPRD) [PMID 11254741]; DNAJC9 (IntAct/BioGRID) [PMID 27173435]; DNMT3B (BIND) [PMID 9482104]; DSG1 (BioGRID) [PMID 35271311]; DUSP9 (IntAct/BioGRID) [PMID 21988832]; E2F1 (BIND) [PMID 11799066, 11799067]; E2F4 (BIND/IntAct/BioGRID) [PMID 11799066, 11799067, 15525513, 15782160, 27173435]; EGLN2 (BioGRID) [PMID 26644182]; EGLN3 (BioGRID) [PMID 26972000]; EIF1AX (BioGRID) [PMID 26186194]; EIF4EBP2 (BioGRID) [PMID 30217970]; ELP3 (BIND) [PMID 15616580]; EPHA2 (BioGRID) [PMID 28205554]; ERBB2 (BioGRID) [PMID 28205554]; FARP2 (BioGRID) [PMID 35525274]; FBXL6 (BioGRID) [PMID 31181401]; FBXO4 (BioGRID) [PMID 28992327]; FBXO8 (BioGRID) [PMID 32796813]; FGFR4 (BioGRID) [PMID 28205554]; FGR (BioGRID) [PMID 33961781]; FKBP5 (IntAct/BioGRID) [PMID 25036637, 26186194, 28514442, 32707033, 33961781].
CDK4 interacts with FKBP6 (BioGRID) [PMID 33961781]; FNIP1 (BioGRID) [PMID 27353360]; FNIP2 (BioGRID) [PMID 27353360]; FOXM1 (IntAct/BioGRID) [PMID 22094256]; FOXO3 (BIND) [PMID 15084260]; FZR1 (BioGRID) [PMID 28205554]; GABARAPL1 (IntAct) [PMID 20562859]; GATA2 (BioGRID) [PMID 17255359]; GEMIN4 (IntAct/BioGRID) [PMID 17353931]; GFER (IntAct/BioGRID) [PMID 26186194, 28514442, 33961781]; GLI1 (IntAct/BioGRID) [PMID 22094256, 26603838]; GLIS2 (BioGRID) [PMID 28205554]; GRM1 (BioGRID) [PMID 28205554]; GUSB (IntAct/BioGRID) [PMID 26186194, 28514442, 32707033, 33961781]; H1-0 (BioGRID) [PMID 12383116]; H1-1 (BioGRID) [PMID 9464540, 10447003, 11132966, 16431923, 16878158]; H1-3 (BioGRID) [PMID 18850315]; H3-3A (BIND) [PMID 15616580]; H3-3B (BIND) [PMID 15616580]; H3-4 (BIND) [PMID 16025112]; H4C1 (BIND) [PMID 15616580]; H4C11 (BIND) [PMID 15616580]; H4C12 (BIND) [PMID 15616580]; H4C13 (BIND) [PMID 15616580]; H4C14 (BIND) [PMID 15616580].
CDK4 interacts with H4C15 (BIND) [PMID 15616580]; H4C16 (BIND) [PMID 15616580]; H4C2 (BIND) [PMID 15616580]; H4C3 (BIND) [PMID 15616580]; H4C4 (BIND) [PMID 15616580]; H4C5 (BIND) [PMID 15616580]; H4C6 (BIND) [PMID 15616580]; H4C8 (BIND) [PMID 15616580]; H4C9 (BIND) [PMID 15616580]; HEXIM1 (BioGRID) [PMID 29845934]; HGF (BioGRID) [PMID 28205554]; HIF1A (BioGRID) [PMID 28205554]; HMGXB3 (IntAct/BioGRID) [PMID 21900206]; HOOK1 (IntAct/BioGRID) [PMID 25416956, 25910212, 31515488, 32296183]; HRAS (IntAct/BioGRID) [PMID 30194290]; HSP90AA1 (IntAct/DIP/BioGRID) [PMID 8703009, 11867521, 16611982, 22315411, 22939624, 23455922 and 7 more]; HSP90AA5P (IntAct/BioGRID) [PMID 26186194, 28514442, 33961781]; HSP90AB1 (IntAct/DIP/BioGRID) [PMID 22939624, 23455922, 26186194, 27339980, 28514442, 32707033 and 2 more]; HSP90AB3P (IntAct/BioGRID) [PMID 26186194, 28514442, 33961781]; HSP90AB4P (IntAct/BioGRID) [PMID 26186194, 28514442, 33961781]; HSPA8 (BioGRID) [PMID 18537972]; IFI27 (HPRD) [PMID 9837900]; IGF1R (BioGRID) [PMID 28205554]; IKBIP (BioGRID) [PMID 36244542]; IKBKG (IntAct/BioGRID) [PMID 30561431].
CDK4 interacts with IKZF3 (IntAct/BioGRID) [PMID 32296183]; IL15RA (IntAct/BioGRID) [PMID 21988832]; INCA1 (IntAct/BioGRID) [PMID 32296183]; IQGAP1 (IntAct/BioGRID) [PMID 26496610]; IRF8 (IntAct/BioGRID) [PMID 21903422]; JAK3 (IntAct/BioGRID) [PMID 26186194, 28514442]; JUN (BIND) [PMID 15546613]; KAT2A (IntAct/DIP) [PMID 24870244]; KDELR2 (BioGRID) [PMID 28205554]; KLHL32 (BioGRID) [PMID 23718855]; KMT2A (BIND) [PMID 15960974]; KRAS (IntAct) [PMID 30194290]; LARP7 (BioGRID) [PMID 29845934]; LATS2 (BioGRID) [PMID 28205554]; LIMK2 (IntAct/BioGRID) [PMID 25852190]; LMBR1L (BioGRID) [PMID 31073040]; LNX2 (IntAct/BioGRID) [PMID 27107012]; LRRK2 (IntAct) [PMID 31046837]; LUC7L2 (IntAct/BioGRID) [PMID 21900206]; LYN (IntAct/BioGRID) [PMID 17353931]; MAP2K3 (BioGRID) [PMID 28205554]; MAP2K5 (BioGRID) [PMID 28205554]; MAP3K5 (BioGRID) [PMID 28205554]; MAPK1 (IntAct/BioGRID) [PMID 24981860]; MAPK14 (BioGRID) [PMID 28205554].
CDK4 interacts with MAPRE2 (IntAct/BioGRID) [PMID 21988832]; MARCKS (BioGRID) [PMID 10359664]; MCC (IntAct) [PMID 17353931]; MCM2 (BIND/IntAct/BioGRID/HPRD) [PMID 15232106]; MDM4 (BioGRID) [PMID 28205554]; MET (BioGRID) [PMID 28205554]; MMS19 (IntAct) [PMID 17353931]; MRPS34 (IntAct/BioGRID) [PMID 24981860]; MTFP1 (IntAct) [PMID 17353931]; MTMR14 (BioGRID) [PMID 27432908]; MTMR8 (BioGRID) [PMID 27432908]; MYC (BIND/IntAct/BioGRID) [PMID 12857727, 21988832, 22094256, 28205554, 35013218]; MYOD1 (BioGRID/HPRD) [PMID 10022835, 10601020]; MZF1 (IntAct/BioGRID) [PMID 22094256]; NCOA2 (BioGRID/HPRD) [PMID 12130539]; NCOR1 (BIND) [PMID 15531890]; NCOR2 (BIND) [PMID 15531890]; NF2 (BioGRID) [PMID 28205554]; NOL12 (IntAct/HPRD) [PMID 16169070]; NPAS1 (BioGRID) [PMID 33961781]; NRAS (IntAct) [PMID 30194290]; NTRK1 (BioGRID) [PMID 25921289]; NUP133 (IntAct/BioGRID) [PMID 26496610]; NUP155 (IntAct) [PMID 17353931]; OGDHL (IntAct/BioGRID) [PMID 32296183].
CDK4 interacts with OGFR (IntAct/BioGRID) [PMID 26186194, 28514442, 33961781]; OGFRL1 (IntAct/BioGRID) [PMID 26186194, 28514442, 33961781]; ORC3 (HPRD) [PMID 15232106]; OTX2 (IntAct/BioGRID) [PMID 22094256]; PAQR4 (BioGRID) [PMID 28992327]; PCNA (IntAct/BioGRID/HPRD) [PMID 8101826, 8259215, 11254741, 15681588, 33961781, 35831314]; PDGFRA (BioGRID) [PMID 28205554]; PGD (BioGRID) [PMID 21988832]; PGRMC1 (BioGRID) [PMID 31067491]; PHB1 (BioGRID) [PMID 27025967]; PIAS1 (BioGRID) [PMID 30217970]; PITX1 (BIND) [PMID 15960973]; PKM (IntAct/BioGRID) [PMID 21900206]; PLK1 (BioGRID) [PMID 31730000]; POLD1 (BioGRID) [PMID 9545286]; PPP1CA (IntAct/BioGRID) [PMID 17274640, 22939629]; PPP1CC (IntAct) [PMID 17274640]; PPP2R1A (IntAct/BioGRID) [PMID 17540176]; PPP2R1B (IntAct/BioGRID/HPRD) [PMID 17540176]; PRKAA1 (BioGRID) [PMID 30833542]; PRKAR1A (HPRD) [PMID 16582606]; PRKN (BioGRID) [PMID 35256949]; PRMT5 (BioGRID) [PMID 20951943]; PRR14L (BioGRID) [PMID 33961781]; PSMA6 (BioGRID) [PMID 22158041].
CDK4 interacts with PSMD10 (BioGRID/HPRD) [PMID 11779854, 11900540, 17881001]; PSMD9 (BioGRID) [PMID 12684681]; PTK2 (BioGRID) [PMID 35525274]; PTMA (BioGRID/HPRD) [PMID 11310559]; PTPN1 (BioGRID) [PMID 27432908]; PTPN21 (BioGRID) [PMID 27432908]; QARS1 (IntAct/BioGRID) [PMID 21900206]; RAF1 (BioGRID) [PMID 28205554]; RASSF1 (BioGRID) [PMID 28205554]; RB1 (BIND/IntAct/BioGRID/HPRD) [PMID 8449399, 8647086, 8756624, 8867812, 9003781, 9139732 and 41 more]; RBL1 (IntAct/BioGRID/HPRD) [PMID 12006580, 22094256]; RBL2 (BIND/IntAct/BioGRID/HPRD) [PMID 12006580, 15525513, 22094256, 33961781]; RCAN3 (IntAct/BioGRID) [PMID 26186194, 28514442, 33961781]; RECQL4 (BioGRID) [PMID 29229926]; RELA (BioGRID) [PMID 25331947]; RFC1 (BioGRID/HPRD) [PMID 10353443]; RFC4 (HPRD) [PMID 10353443]; RGL2 (IntAct) [PMID 21242975]; RIGI (BioGRID) [PMID 32513696]; RIN3 (IntAct/BioGRID) [PMID 32552912]; RPA1 (BioGRID/HPRD) [PMID 11254741, 20679368]; RPA2 (BioGRID) [PMID 20679368]; RPL34 (BioGRID) [PMID 10049762]; RPRM (IntAct/BioGRID) [PMID 17353931]; SAP25 (BioGRID) [PMID 16449650].
CDK4 interacts with SENP3 (IntAct/BioGRID) [PMID 22094256]; SERTAD1 (BioGRID/HPRD) [PMID 10580009, 15065884]; SETDB1 (IntAct/BioGRID/HPRD) [PMID 16169070, 21900206]; SHOX2 (IntAct/BioGRID) [PMID 22094256]; SKP1 (IntAct/BioGRID) [PMID 21988832]; SKP2 (BioGRID) [PMID 28992327]; SLBP (IntAct/BioGRID) [PMID 22094256]; SLC25A1 (IntAct/BioGRID) [PMID 24981860]; SMAD2 (BIND/BioGRID/HPRD) [PMID 15241418]; SMAD3 (BIND/IntAct/BioGRID/HPRD) [PMID 15241418, 25241761]; SMARCA4 (BIND) [PMID 15616580]; SMARCA5 (BIND) [PMID 15616580]; SMC1A (IntAct/BioGRID) [PMID 17353931]; SMC3 (IntAct/BioGRID) [PMID 17353931]; SMTN (IntAct/BioGRID) [PMID 26496610]; SNCA (IntAct/BioGRID) [PMID 21900206]; SORBS1 (IntAct/BioGRID) [PMID 26496610]; SOX2 (BioGRID) [PMID 28794006]; SP1 (BIND/BioGRID) [PMID 15550242, 18769160]; SPOP (BioGRID) [PMID 29160310]; SSR1 (IntAct/BioGRID) [PMID 24981860]; SSRP1 (BIND) [PMID 15616580]; STAT5A (BIND) [PMID 15735688]; STK11 (BioGRID) [PMID 28205554]; STUB1 (BioGRID) [PMID 29326975].
CDK4 interacts with TARDBP (BioGRID) [PMID 20020773]; TEAD2 (BioGRID) [PMID 28205554]; TERT (BioGRID) [PMID 28205554]; TGFBR1 (BIND/HPRD) [PMID 15761153]; TIPARP (BioGRID) [PMID 35439318]; TK1 (IntAct/BioGRID) [PMID 21900206]; TMEM126A (IntAct/BioGRID) [PMID 26496610]; TOP1 (HPRD) [PMID 11254741]; TP53 (BIND/BioGRID) [PMID 15735750, 15897882, 16009130, 28205554, 28218424]; TRAP1 (IntAct/BioGRID) [PMID 23455922]; TRDMT1 (BIND) [PMID 8805225]; TRDN (HPRD) [PMID 15232106]; TRIM28 (BioGRID) [PMID 29955894]; TRIM67 (BioGRID) [PMID 36215168]; TRMT2A (IntAct/BioGRID) [PMID 21900206]; TSC1 (BioGRID) [PMID 28205554]; TSC2 (IntAct) [PMID 26977878]; TSPYL2 (BioGRID) [PMID 11395479]; TUBB (BioGRID) [PMID 34079125]; UBE3A (BioGRID) [PMID 29263404]; UBQLN2 (BioGRID) [PMID 33277362]; UBTF (BioGRID) [PMID 10202152]; UBXN1 (IntAct/BioGRID) [PMID 17353931]; UBXN10 (BioGRID) [PMID 26389662]; UCHL1 (BioGRID) [PMID 23543736].
CDK4 interacts with UFL1 (BioGRID) [PMID 32807901]; UHRF2 (IntAct/BioGRID) [PMID 21952639]; USP17L2 (BioGRID) [PMID 28067227]; USP51 (BioGRID) [PMID 32296027]; VCP (BioGRID) [PMID 23383273]; VSIG8 (BioGRID) [PMID 26186194, 33961781]; VTA1 (IntAct/BioGRID/HPRD) [PMID 16189514]; VTN (IntAct/BioGRID) [PMID 28514442]; WDR33 (IntAct/BioGRID) [PMID 22094256]; WDR77 (IntAct/BioGRID) [PMID 20951943]; YBX3 (BioGRID) [PMID 10100871]; ZBTB16 (IntAct/BioGRID) [PMID 21900206]; ZC3H14 (IntAct/BioGRID) [PMID 26496610]; ZNF101 (IntAct/BioGRID) [PMID 22094256]; ZNF219 (IntAct/BioGRID) [PMID 22094256]; ZNF335 (IntAct/BioGRID) [PMID 22094256]; ZNF655 (IntAct/BioGRID/HPRD) [PMID 15558030, 32296183]; ZNFX1 (IntAct/BioGRID) [PMID 26496610].
CDK4 is in a complex with CCND1 (IntAct/CORUM) [PMID 7903056, 8930396, 9447971, 9467962, 14681455, 15735718]; CCND2 (IntAct/CORUM) [PMID 7739547, 9447971, 14681455, 15065884]; CCND3 (IntAct/CORUM) [PMID 8930396, 9447971, 14681455]; CDK6 (CORUM) [PMID 8930396]; CDKN1A (CORUM) [PMID 7903056, 8930396, 9467962]; CDKN2A (CORUM) [PMID 7739547]; PCNA (CORUM) [PMID 7903056]; SERTAD1 (CORUM) [PMID 15065884].